# ubiquitin-dependent glycoprotein ERAD pathway (GO:0097466)

Organism: Homo sapiens
Source: miEAA, GO Annotations indirect mature

microRNAs (41):
- hsa-miR-100-5p
- hsa-miR-10b-3p
- hsa-miR-125b-5p
- hsa-miR-1301-3p
- hsa-miR-1468-3p
- hsa-miR-19a-5p
- hsa-miR-19b-1-5p
- hsa-miR-19b-2-5p
- hsa-miR-204-5p
- hsa-miR-2052
- hsa-miR-25-3p
- hsa-miR-32-5p
- hsa-miR-335-5p
- hsa-miR-3613-3p
- hsa-miR-363-3p
- hsa-miR-367-3p
- hsa-miR-371b-5p
- hsa-miR-373-5p
- hsa-miR-3922-5p
- hsa-miR-4261
- hsa-miR-4330
- hsa-miR-4660
- hsa-miR-4793-3p
- hsa-miR-491-3p
- hsa-miR-5047
- hsa-miR-548aj-5p
- hsa-miR-548aw
- hsa-miR-548c-3p
- hsa-miR-548f-5p
- hsa-miR-548g-5p
- hsa-miR-548x-5p
- hsa-miR-549a-3p
- hsa-miR-5692a
- hsa-miR-581
- hsa-miR-616-5p
- hsa-miR-6715a-3p
- hsa-miR-6885-3p
- hsa-miR-888-5p
- hsa-miR-92a-3p
- hsa-miR-92b-3p
- hsa-miR-96-5p
